Gene set: MP_ABNORMAL_POSTERIOR_PRIMITIVE_STREAK_MORPHOLOGY
Species: Mus musculus
Database: MSigDB 2026.2.Mm, Mammalian Phenotype Ontology
Description: any structural anomaly of the posterior region of the vertebrate primitive streak which gives rise to the extraembryonic mesoderm
Exact source: MP:0012740

Members (5):
- Bmp4 (bone morphogenetic protein 4)
- Fgfr1 (fibroblast growth factor receptor 1)
- Foxf1 (forkhead box F1)
- T (brachyury, T-box transcription factor T)
- Yap1 (yes-associated protein 1)
